Organism: Rattus norvegicus
Source: Gene Ontology annotations
Aspect: molecular function
Evidence codes: IBA biological aspect of ancestor; IDA direct assay; IEA electronic annotation; ISO sequence orthology; ISS sequence or structural similarity

Genes annotated directly (2):
- Slc25a10 (solute carrier family 25 member 10): enables, IDA PMID:9733776; IBA; IEA; ISO
- Ucp2 (uncoupling protein 2): enables, ISS; IEA; ISO

Further genes annotated to more specific terms (1):
Slc25a11

GO term: malate transmembrane transporter activity
Enables the transfer of malate from one side of a membrane to the other. Malate is a chiral hydroxydicarboxylic acid, hydroxybutanedioic acid. The (+) enantiomer is an important intermediate in metabolism as a component of both the TCA cycle and the glyoxylate cycle.
Identifier: GO:0015140
Parent terms: is a C4-dicarboxylate transmembrane transporter activity
Child terms with annotated genes: oxoglutarate:malate antiporter activity (1)
